# Hallermann-Streiff syndrome

Organism: Homo sapiens
Source: Enrichr library Rare Diseases AutoRIF Gene Lists
Set type: genes associated with a disease
Resource: https://amp.pharm.mssm.edu/geneshot/

Genes (16):
ADM, BOLL, CHAT, GJA1, GJB1, GJC2, ICMT, IDE, LMNA, OMD, POLE, POMC, SRI, TNN, TRH, ZMPSTE24
